Transcription factor: ZNF717 (zinc finger protein 717)
Species: Homo sapiens
Database: ChEA3 tissue library, endocrine glands
Content: genes co-expressed with the factor in samples of this tissue

Co-expressed genes (300):
PCDHGB8P, FRG1HP, MTHFD1P1, SPDYE15, WDR70, OR5BK1P, RP11-1023L17.2, PNOC, PZP2P, HOXD8, PHF7, SNTG2, RPS16P9, TTC12, RPS10P2, RASA4DP, SHISA6, AP000344.4, CSPG4P13, AC007318.5, ORC3, MINDY3, EVI5, FABP7, MCM9,
HLA-L, RPL3P5, MTCO1P15, CCNB3, THA1P, CFC1B, IGLV3-15, C2orf78, RP11-361M4.1, NLRP2B, RP11-455B2.9, CFC1, TRPM1, AC005722.4, FUNDC2P2, NOS2P3, ADRA1D, BTF3P2, MTND4P26, XKRX, SPRN, RPL36P18, DHRS4L1, PCDHGA3, RASA4CP,
RP11-546B8.1, FRG1JP, SPDYE12, STAMBP, TTLL6, PGBD2, COP1, SERBP1P5, LRRIQ3, RP11-974F13.5, HNRNPA1P26, CAVIN2, CLCN3P1, GABRG2, AC073264.10, TBX18, ANKRD26, MTCO1P18, VIPAS39, PABPC1L2A, HOXC4, ZNF641, TBC1D25, TUBA4B, CHRM5,
POFUT3, PCLO, MTND1P15, RPL7AP26, SIRT5, ZNF671, OSR1, SHC4, SPDYE11, RP11-193H5.7, HSPD1P2, ZDHHC19, CECR2, HMGB1P10, CAMK2A, FXYD6, ANKRD36B, BCAS3, BCL2L12, STOML2, GUSBP5, RASIP1, CELA2B, VRTN, AC000089.3,
CECR7, RPL7P8, SDCCAG8, H3C9P, ZNF594, ADORA2A, MCTP2, SAYSD1, H2BC12, HSD17B8, TRAPPC12, TRIM21, TSPYL3, HLCS, RPL7AP34, TXK, KLHL14, AGAP14P, OXNAD1, SHLD1, RPSAP11, PTMAP4, TMPRSS11BNL, PEX1, WDR27,
ZRANB3, ZCWPW2, PNMA8B, SLC13A3, NFX1, RPL7P32, CUBN, ZFP37, PAXIP1, SPATA6L, B3GNT6, RPH3AL, EIF4ENIF1, MZF1, PABPC1P11, E2F6, ULK4, NLRP11, MRPL53, PDCD6, MTM1, ABCA10, FBXO31, UFSP2, NUBP2,
FAM86EP, PCIF1, PHC3, HDAC11, TRMT44, CHD6, ANKRD36BP2, ZNF471, MRPS31P5, PDE3A, RMDN1, OVCA2, ACOT11, SMIM20, CBR4, TTBK2, SHPRH, CMSS1, BPI, ZNF277, GOLGA7B, RP11-726G1.1, BIVM-ERCC5, CCDC60, NBEAL1,
PHIP, PPP1R3F, CCDC169, RP3-476K8.4, HTT, RP11-33B1.1, SMG1P7, HMGN2P28, LDB2, DICER1, STX17, STKLD1, RP11-174O3.1, MAP3K2, PLA2G4B, ZNF280D, RP11-500M8.7, MCMDC2, MTCO1P42, ACOT8, ZNF546, RP11-762I7.5, MYL12AP1, ZSCAN30, SIAH3,
RP11-134E15.1, RP11-308D16.2, MCEE, CTD-2554C21.2, ANKRD20A19P, SLC25A41, RP1-76C18.1, USP33, SMUG1, C6orf163, TRPT1, HTN1, AKAP13, SNX18P3, MYLK4, MTND4P16, AC096949.1, PDZD4, ZFP1, B4GALNT2, SEC63P1, TAF1, ANKAR, SLC27A3, UHRF2P1,
ZNF37A, NKAP, USP2, SMIM26, ERCC8, ADGRE2, TSGA13, ZFAT, HOMER2, HLA-DPB2, KIF27, C1QTNF4, RP11-124L9.2, EFHC1, CEP15, PKIG, SPTLC3, CFAP107, CARINH, KANK1, ZNF667, NEK11, ZNF544, ALDH6A1, ASL,
DCAF11, TMF1, PTMAP5, CASP9, TTC5, GLG1, RBM23, TIMM10, CH17-472G23.4, RP11-1023L17.1, CKMT2, GTF2IRD2B, PPP2R2B, SPDYE3, TRDMT1, HERC3, KHDRBS2, PSMB9, CLASP1, ZNF559, MYO9A, LRRC56, R3HDM2, AKR1B15, RP11-864N7.2,
MTCYBP14, POC5, PCED1A, AC007326.1, RP1-40G4P.1, STRA13, ZNF33B, RP11-317B17.4, PRXL2B, ATP6V0D2, EEF1A1P3, DNAH7, USP34, HYAL1, NDUFA3P2, FLYWCH2, CAPS2, NAA16, AC104058.1, KIAA1958, SOX5, CHTF8P1, RPS6KB2, SLC15A2, NT5M
